# Diphenyl disulfide

Organism: Homo sapiens
Source: Probes & Drugs

Targets (7):
- FFP: biochemical pActivity 4.55
- MAPT (microtubule associated protein tau): biochemical pActivity 4.75
- FTL (ferritin light chain): biochemical pActivity 4.5
- HSD17B10 (hydroxysteroid 17-beta dehydrogenase 10): biochemical pActivity 5.8
- HPGD (15-hydroxyprostaglandin dehydrogenase): biochemical pActivity 4.75
- FBXO3 (F-box protein 3): biochemical pActivity 4.7
- MGLL (monoglyceride lipase): biochemical pActivity 5.8
